Organism: Rattus norvegicus
Source: Rat Genome Database disease ontology annotations
Evidence codes: IEP expression pattern

Genes annotated directly (1):
- Ccr5 (C-C motif chemokine receptor 5): IEP PMID:18554634

Disease: Birth Injuries
Mechanical or anoxic trauma incurred by the infant during labor or delivery.
Identifier: DOID:9004545
Synonyms: Birth Injury
Parent terms: is a Wounds and Injuries; is a Infant, Newborn, Diseases
